microRNA set: hsa00900 Terpenoid backbone biosynthesis
Species: Homo sapiens
Database: miEAA, miRWalk Pathways mature

microRNAs (30):
hsa-let-7a-5p, hsa-let-7b-5p, hsa-let-7e-5p, hsa-let-7f-5p, hsa-miR-106b-5p, hsa-miR-124-3p, hsa-miR-1260b, hsa-miR-1301-3p, hsa-miR-148b-3p, hsa-miR-186-5p, hsa-miR-18a-5p, hsa-miR-192-5p, hsa-miR-193b-3p, hsa-miR-19b-3p, hsa-miR-21-5p, hsa-miR-215-5p, hsa-miR-23b-3p, hsa-miR-26b-5p, hsa-miR-29c-3p, hsa-miR-30c-2-3p, hsa-miR-3176, hsa-miR-32-5p, hsa-miR-320a-3p, hsa-miR-335-5p, hsa-miR-615-3p,
hsa-miR-769-3p, hsa-miR-769-5p, hsa-miR-92a-3p, hsa-miR-96-5p, hsa-miR-98-5p
